Organism: Caenorhabditis elegans
Source: Alliance of Genome Resources disease annotations
Evidence codes: IEA electronic annotation

Associated genes (9):
- ver-4 (Tyrosine-protein kinase receptor ver-4): marker via orthology, IEA based on KDR (Hsa)
- ver-1 (Protein ver-1): marker via orthology, IEA based on KDR (Hsa)
- srp-8 (Serpin domain-containing protein): implicated via orthology, IEA based on SERPINE1 (Hsa)
- srp-2 (Serpin domain-containing protein): implicated via orthology, IEA based on SERPINE1 (Hsa)
- ver-3 (Tyrosine-protein kinase receptor ver-3): marker via orthology, IEA based on KDR (Hsa)
- egl-30 (Guanine nucleotide-binding protein subunit alpha): implicated via orthology, IEA based on GNAQ (Hsa)
- rbr-2 (Lysine-specific demethylase rbr-2): marker via orthology, IEA based on KDM5B (Hsa)
- mgl-2 (G-protein coupled receptors family 3 profile domain-containing protein): implicated via orthology, IEA based on Grm1 (Mmu)
- eif-1.A (Eukaryotic translation initiation factor 4C): implicated via orthology, IEA based on TIF11 (Sce)

Disease: uveal melanoma
A uveal cancer that has material basis in uvea pigment cells.
Identifier: DOID:6039
Synonyms: melanoma of uvea
Parent terms: is a melanoma; is a uveal cancer
